NR2F6 (nuclear receptor subfamily 2 group F member 6)
Homo sapiens, ChEA3 tissue library, adipose

Content: genes co-expressed with the factor in samples of this tissue

Co-expressed genes (300):
ADRM1 C8orf82 SLC25A11 ANKRD9 ISOC2 ENDOG ANTKMT MCRIP2 SAC3D1 TAF6L NUDT16L1 ZNHIT2 MPST ATG4D TST SLC39A3 UBTD1 ZNF787 EXOSC4 RAB40C PGP ABHD8 BORCS6 ZNF672 PWWP2B
PEX10 VPS37D MON1A HACL2 SLC25A1 ZBTB42 PDF MBD3 DDX49 MRPL4 SPHK2 PCYT2 SCAND1 BCAT2 TIMM13 SELENOO GAMT ESRRA ACADS RCC1L FASTK CDC34 BBLN NECAB3 NDUFV1
UFSP1 RPUSD1 COPE RPS2P32 CCDC85B SARS2 ZNF837 ECSIT TPGS1 ANKRD24 LRRC47 OGFR POMGNT1 MRPL28 PIAS4 NCLN MLF2 SCAP MRPS34 ALG12 CYC1 LSM4 BSG APRT TSSC4
ARMC6 SLC66A1 POLRMT OXLD1 CIAO3 MRPS12 ALDOA MPC2 RAC3 ABHD16B POLD2 FBXL15 SIL1 ABCB8 MRPS26 SCO2 STK11 PIN1 CCDC106 HPS6 TMEM129 IZUMO4 ANKRD13B PTGES2 PTDSS2
FBXW5 TMEM161A FPGS CTU1 DOLPP1 SLX9 ADISSP TALDO1 COMMD5 NUDT8 PSMD3 FRMD8 CLUH JMJD4 FAM171A2 DGCR6L DOLK GYS1 SLC33A2 ADCK5 ABHD14A PAOX RP11-573D15.1 LONP1 COQ9
UQCC4 CASTOR1 B3GALT6 IRF2BP1 FAM174C PTRH1 FAHD1 NOSIP ZMAT5 MACROD1 TBL3 STK32C CDK5 MRPL37 FLYWCH2 MRPL57 TRAP1 CHLSN DDX28 NDUFS8 FBXO46 DDT TUFM MTFP1 PYCR3
NRL TSR3 PHPT1 TXNRD2 RHBDD3 TSFM TUBB2A LYPLA2 TTLL12 DPP3 B3GAT3 C1orf53 ECI1 SREBF1 TLCD1 FAAP100 NFS1 ZNF524 MRM1 PLEKHJ1 ZNF771 MRPS18A DCXR AURKAIP1 TMEM223
CPTP KLHL25 HYAL3 POP7 SAMD1 PANK4 DDA1 SLC66A2 GJD3 TARBP2 DEAF1 NDUFAF3 SLC27A4 RHBDL1 MVK DNAJA3 MPV17L2 IMPDH1 GPER1 RPP25L YIF1A RPS19BP1 TWF2 RRP9 COX8A
UQCRQ ASPSCR1 TSEN34 DOHH OPLAH AC004967.7 POR TSPO MKNK2 TIGD5 MAPK12 MRPL38 TIMM44 TIMM8B COX5B COA3 GCAT MRPL41 MIIP NDUFB11 KCNK7 NCBP2AS2 SLC2A6 ZNHIT1 ATPAF2
COX10 TMEM53 SNPH FAM53A PTRHD1 DVL1 PRADC1 MRPS16 PRDX2 PARS2 TUSC1 TIMM17B SLC61A1 AC129492.1 PIERCE1 TMEM177 GCDH YIPF2 TP53I13 ACSS2 MMAB ZNF768 PHB1 NDUFAF8 APEH
NLRX1 ACY1 EBP MRM3 NSDHL THAP11 FASTKD4 PGAP6 MLST8 TIMM22 UQCRFS1P1 COA4 JMJD7 COPS7A MCRIP1 ACOT2 PUF60 AKT1 C1QBP MRAP TMED1 LDHD AC007325.4 NAPRT NDUFC2
RHOD FDX2 YIF1B PSMG3 SNTA1 RPUSD2 LRPAP1 BOP1 ECE2 RP5-994D16.12 ACOT8 C19orf73 KIAA2013 PEX6 ACO2 LRRC45 DHX30 NT5C SHBG NDUFS2 PHLDA3 EVI5L MED26 PACSIN3 RNF40
